# TBX10 (T-box transcription factor 10)

Organism: Homo sapiens
Source: ChEA3 tissue library, upper GI
Content: genes co-expressed with the factor in samples of this tissue

Co-expressed genes (300):
RP13-401N8.3, HDGFL1, RPS16P5, RPL36AP55, AC006028.11, RP11-490P13.2, RP11-46D6.4, TRAV24, PRAMEF11, OR9H1, NEUROG3, RP11-263I1.1, GNAT3, AC140725.7, PATE3, OR4C14P, BAK1P1, OR5AK4P, RP11-543F8.3, RP11-369K17.2, GRK1, PABPC1P5, RPS20P23, ASCL3, RP11-414C16.1,
EIF4A2P5, RP5-933K21.2, PPP1R26P4, OR5AQ1P, NDUFA12P1, RP11-745I13.1, Z95704.3, RP11-529O20.2, MTNR1B, PCMTD1P3, RP11-678G14.6, CARS1P2, GSTA12P, AC004854.5, RP11-536C10.26, VN1R93P, ZNF736P1Y, CUX2P1, RP5-837O21.2, RP11-108K3.5, FGF4, OR2G1P, RP11-195C7.3, MTCO2P23, RAD23BP3,
RP5-1046G13.2, PRDX4P1, OR7E102P, RP13-228J13.6, OR2G3, TTC39CP1, C19orf67, ASB10, RP11-167P22.5, ATP5MC1P3, RP11-3K24.2, MTND6P7, RP11-377H23.1, RP11-533K11.1, RPL39P31, TRIM77, SALL4P7, AC010468.3, RP11-218E15.1, RP11-98D18.7, PDCD5P1, MTND6P15, HMGN1P32, RP11-572H4.1, FRG2IP,
STSP1, IL2, BTF3P14, RNASE9, WIZP1, RP11-295H24.3, SLC25A1P4, PHB1P11, CTD-2533K21.2, RP11-325K19.6, CDY5P, CDY9P, SPDYC, RP11-366M4.6, RP11-126O22.8, IGHVII-26-2, KCNJ18, RP11-81A1.8, PAICSP3, HSPE1P19, CRIPTOP4, SLC17A6, SNRPGP5, RP11-415H23.4, RP11-338L22.3,
RP11-64C12.9, RP11-169D4.3, RP11-1079J22.1, AC062016.3, SLC25A3P1, CTD-2151L9.2, MTND1P18, DEFA10P, BRDTP1, CASKP1, MAPRE1P1, AC004870.5, RP11-74K11.1, RP11-122L4.2, RP11-1017G21.3, RPL39P29, YY1P1, KCNJ1, RP11-291C6.1, RP1-199H16.6, MTND5P15, RP11-216F5.1, RP11-118H4.3, SPINT3, ADIPOR1P2,
RP3-399J4.1, USP17L24, USP17L25, USP17L26, LA16C-349E11.1, KRT18P21, DAO, NUDT19P3, FAM197Y8, CEACAMP6, OR10T1P, VDAC2P2, OR4K5, RPL23AP76, HMGB3P26, EEF1DP5, ZNF705D, RP11-151M7.1, ZNF736P3Y, RP11-561G1.3, RP11-142I2.1, NDUFB4P12, SKP1P3, RP13-644M16.3, USP9YP25,
OR6Y1, ZNF885P, R3HDM2P1, TACC1P1, RP11-173A8.2, TRGJP1, IGHV3-16, PRUNE1P1, VN1R53P, C16orf90, RP1-153P14.3, DEFB110, RPEP5, RPS20P20, RP11-146F11.3, CHRNA9, RP11-386I14.2, CLPSL2, OR6C65, AC079325.5, RBM43P1, RP11-211N8.6, ABHD17AP6, ADAM20P2, RP11-760D2.12,
RP11-547M24.1, MRPL3P1, NEPNP, FAM231B, RP11-374I15.1, RP11-126M14.1, OTOL1, POTEG, SSX4, SSX4B, COX6B1P5, UBE2NP1, LYPLA1P1, RP11-2C24.5, RP11-588F10.1, ATP5MC1P8, TUBA3C, VTI1BP3, DUX4L32, RPL36AP45, OR6C75, AC073135.2, RP11-748L13.7, AC067940.1, TXNL1P1,
RP11-51L5.4, RP11-349G13.1, RP11-68L18.2, CTD-2553L13.7, RP11-388M20.7, AC026954.6, KYNUP1, NRBF2P1, AGGF1P10, RP11-708L7.7, RP11-410C4.2, HMGN3P1, CTD-2218K11.3, RP11-1057N3.2, KRT8P29, RP11-609L3.1, PGK2, UBTFL1, TRIM51FP, FAM197Y2, PSMC1P4, RP11-267C16.2, OFD1P3Y, RP5-1057J7.1, RP4-612C19.2,
CKS1BP5, RP11-170L9.1, AC127383.1, RP11-98H4.1, CCL21, RPS3AP50, RP11-321C24.4, RP3-369A17.6, CTB-1I21.2, RP11-178C3.7, RP11-101B14.1, IFNWP4, ICE2P1, UGT2B26P, RP11-52B19.1, OR2AF1P, RPS6P2, RP11-368M16.7, AC016831.6, RFC3P1, MRPL35P1, RP11-419N10.6, BIN2P2, SLC6A13, RP11-294C11.7,
KCNK16, RP3-405J10.2, FNDC7, SMIM17, MT1H, TERF1P2, RP11-893G17.4, RP11-672L10.5, DUXAP11, CTD-3057O21.1, ATXN3L, C11orf98P1, DPRXP4, EIF4EP4, HMGB1P36, B3GNTL1P1, ZNF705CP, HSPA8P13, VDAC1P13, CTD-2119L1.1, GTF2F2P1, TEX38, TMSB4XP3, TBL1YP1, PRR30,
PSG7, RPL5P26, RP11-219H23.2, DPRX, AC019185.3, RP11-347H15.3, RP4-612B18.3, LA16C-60G3.5, ATP5MGP5, SAGE1, AC139085.2, IMPG1, LYZL1, RP11-342F21.1, CYCSP40, HMGB1P19, AC024937.2, HNRNPA1P29, OR5BJ1P, GUCA2B, RP11-339A7.1, AE000661.36, MARK2P10, RBMY2TP, PRR35
